# keratan sulfate proteoglycan catabolic process

Organism: Homo sapiens
Source: Gene Ontology annotations
Aspect: biological process
Evidence codes: IEA electronic annotation; IMP mutant phenotype

The chemical reactions and pathways resulting in the breakdown of keratan sulfate proteoglycans, which consist of a core protein linked to a keratan sulfate glycosaminoglycan. The keratan sulfate chain is composed of the repeating disaccharide unit beta-(1,4)-N-acetyl-D-glucosamine-beta-(1,3)-galactose, both of which can be sulfated.

Genes annotated directly (2):
- GLB1 (galactosidase beta 1): involved in, IMP PMID:31720227; IEA
- GNS (glucosamine (N-acetyl)-6-sulfatase): involved in, IEA

Identifier: GO:0042340
Synonyms: keratan sulfate breakdown; keratan sulfate catabolism; keratan sulfate degradation; keratan sulphate catabolic process; keratan sulphate catabolism
Parent terms: is a proteoglycan catabolic process; is a keratan sulfate proteoglycan metabolic process
